Gene list: cholesterol transport
Species: Homo sapiens
Database: Harmonizome dataset GO Biological Process Annotations 2015
Description: The directed movement of cholesterol, cholest-5-en-3-beta-ol, into, out of or within a cell, or between cells, by means of some agent such as a transporter or pore. (Gene Ontology, GO_0030301)
Link: http://amigo.geneontology.org/amigo/term/GO:0030301
Set type: biological process

Genes (45):
- ABCA1 (ATP binding cassette subfamily A member 1)
- ABCA12 (ATP binding cassette subfamily A member 12)
- ABCA13 (ATP binding cassette subfamily A member 13)
- ABCA4 (ATP binding cassette subfamily A member 4)
- ABCA5 (ATP binding cassette subfamily A member 5)
- ABCA7 (ATP binding cassette subfamily A member 7)
- ABCG1 (ATP binding cassette subfamily G member 1)
- ABCG4 (ATP binding cassette subfamily G member 4)
- ABCG5 (ATP binding cassette subfamily G member 5)
- ABCG8 (ATP binding cassette subfamily G member 8)
- AKR1C1 (aldo-keto reductase family 1 member C1)
- APOA1 (apolipoprotein A1)
- APOA2 (apolipoprotein A2)
- APOA5 (apolipoprotein A5)
- APOB (apolipoprotein B)
- APOC1 (apolipoprotein C1)
- APOC2 (apolipoprotein C2)
- APOC3 (apolipoprotein C3)
- APOE (apolipoprotein E)
- APOF (apolipoprotein F)
- APOM (apolipoprotein M)
- ARV1 (ARV1 fatty acid homeostasis modulator)
- CAV1 (caveolin 1)
- CD36 (CD36 molecule (CD36 blood group))
- CETP (cholesteryl ester transfer protein)
- CFTR (CF transmembrane conductance regulator)
- CLU (clusterin)
- LCAT (lecithin-cholesterol acyltransferase)
- LDLR (low density lipoprotein receptor)
- LIPC (lipase C, hepatic type)
- LIPG (lipase G, endothelial type)
- MSR1 (macrophage scavenger receptor 1)
- NPC1 (NPC intracellular cholesterol transporter 1)
- NPC1L1 (NPC1 like intracellular cholesterol transporter 1)
- NPC2 (NPC intracellular cholesterol transporter 2)
- NUS1 (NUS1 dehydrodolichyl diphosphate synthase subunit)
- OSBPL5 (oxysterol binding protein like 5)
- PNLIP (pancreatic lipase)
- SCARB1 (scavenger receptor class B member 1)
- SOAT1 (sterol O-acyltransferase 1)
- SOAT2 (sterol O-acyltransferase 2)
- STAR (steroidogenic acute regulatory protein)
- STARD3 (StAR related lipid transfer domain containing 3)
- STX12 (syntaxin 12)
- VPS4B (vacuolar protein sorting 4 homolog B)
